microRNA set: mir-5615
Organism: Mus musculus
Source: miEAA, miRBase Family precursor

microRNAs (2):
mmu-mir-5615-1, mmu-mir-5615-2
